GO term: D-ribose metabolic process
Species: Caenorhabditis elegans
Database: Gene Ontology annotations
Description: The chemical reactions and pathways involving D-ribose (ribo-pentose). As beta-D-ribofuranose, D-ribose forms the glycose group of all ribonucleosides, ribonucleotides and ribonucleic acids, and also of ribose phosphates, various glycosides, some coenzymes and some forms of vitamin B12.
Identifier: GO:0006014
Synonyms: D-ribose metabolism
Parent terms: is a pentose metabolic process
Child terms with annotated genes: D-ribose catabolic process (1)
Aspect: biological process
Evidence codes: IBA biological aspect of ancestor; IEA electronic annotation

Genes annotated directly (2):
- F07A11.5 (Ribokinase): involved in, IEA
- rpia-1 (Probable-ribose 5-phosphate isomerase): involved in, IBA
